Phenotype: retina
Organism: Danio rerio
Source: ZFIN single-gene phenotypes, by affected structure or process (part 1 of 2)
Aspect: zebrafish anatomy
Further genes annotated only to more specific terms: 324
Multi-tissue structure that contains the retinal neural layer and the retinal pigmented epithelium, and develops from the optic cup.
Identifier: ZFA:0000152
Synonyms: retinas
Parent terms: is a anatomical entity; is a multi-tissue structure; part of posterior segment eye
Child terms with annotated genes: retinal neural layer (451); retinal pigmented epithelium (142); ciliary marginal zone (33); visual pigment cell (sensu Vertebrata) (1)

Genes whose perturbation gives this phenotype (408):
- wdr36: (degenerate) wdr36<hi3630aTg/hi3630aTg> ZDB-PUB-080515-6; (cellular quality) WT + MO1-wdr36 ZDB-PUB-080515-6
- ranbp9 (RAN binding protein 9): (cell decreased amount) WT + MO1-ranbp9 ZDB-PUB-170401-11; (increased distribution) WT + MO1-ranbp9 ZDB-PUB-170401-11; (decreased distribution) WT + MO1-ranbp9 ZDB-PUB-170401-11
- armc9: (broken) WT + CRISPR3-armc9 + CRISPR4-armc9 ZDB-PUB-170621-14; (broken) WT + CRISPR1-armc9 + CRISPR2-armc9 ZDB-PUB-170621-14
- foxq2: (absent) foxq2<ja74/ja74> ZDB-PUB-211007-4
- dnmt3bb.1: (hyperplastic) dnmt3bb.1<y258/y258> ZDB-PUB-180530-34; (disorganized) dnmt3bb.1<y258/y258> ZDB-PUB-180530-34
- hars: (cell decreased amount) TL + MO1-hars ZDB-PUB-190528-33
- pax6b: (malformed) pax6b<tq253a/tq253a> ZDB-PUB-080306-6
- tyms: (quality) tyms<hi3510Tg> ZDB-PUB-060503-2
- rtn4ip1: (disorganized) AB + MO1-rtn4ip1 ZDB-PUB-151125-14
- cdk5r1b: (morphology) AB + MO1-cdk5r1b ZDB-PUB-080902-21
- pomgnt1 (protein O-linked mannose N-acetylglucosaminyltransferase 1 (beta 1,2-)): (decreased amount) pomgnt1<zf3359/zf3359> ZDB-PUB-200510-13
- cybb: (increased distribution) cybb<pu22/pu22> (AB) ZDB-PUB-180530-1
- med14: (has fewer parts of type somatic stem cell) med14<m628/m628> ZDB-PUB-150317-4
- nid1b: (morphology) ua1013Tg + MO2-nid1b ZDB-PUB-190430-8
- pkt: (apoptotic) pkt<m288/m288> (AB) ZDB-PUB-970210-22
- dync1li1 (dynein, cytoplasmic 1, light intermediate chain 1): (decreased amount) dync1li1<he2/he2> (AB) ZDB-PUB-230123-3; (increased amount) dync1li1<he2/he2> (AB) ZDB-PUB-230123-3
- fad: (degenerate) fad<tg14/tg14> ZDB-PUB-970210-32; (degenerate) fad<tc7b/tc7b> ZDB-PUB-970210-32; (degenerate) fad<tk224/tk224> ZDB-PUB-970210-32; 2 more
- rtn4a: (has fewer parts of type retinal ganglion cell) WT + MO9-rtn4a ZDB-PUB-140513-98; (has fewer parts of type retinal ganglion cell) s356tTg + MO9-rtn4a ZDB-PUB-140513-98
- lca5: (detection of electrical stimulus involved in electroception disrupted) lca5<zf3156/zf3156> ZDB-PUB-190729-7
- marcksl1a: (immature) WT + MO1-marcksl1a ZDB-PUB-160825-7
- slc1a2b (solute carrier family 1 member 2b): (decreased amount) WT + MO2-slc1a2b ZDB-PUB-170615-6; (decreased functionality) WT + MO2-slc1a2b ZDB-PUB-170615-6; (decreased functionality) WT + MO3-slc1a2b ZDB-PUB-170615-6; 1 more
- rag1: (leukocyte increased distribution) rag1<t26683/t26683> ZDB-PUB-190729-5; (neutrophil absent) rag1<t26683/t26683> ZDB-PUB-190729-5; (macrophage increased amount) rag1<t26683/t26683> ZDB-PUB-190729-5
- atxn7: (spatial pattern) AB + MO1-atxn7 ZDB-PUB-181118-11; (decreased distribution) AB + MO1-atxn7 ZDB-PUB-181118-11
- rde: (morphology) rde<a5> (AB) ZDB-PUB-970812-14; (decreased size) rde<a5> (AB) ZDB-PUB-970812-14
- tnfaip1: (decreased distribution) tnfaip1<zf4096/zf4096> (TU) ZDB-PUB-230528-44
- cep164 (centrosomal protein 164): (structure) WT + MO1-cep164 + MO4-tp53 ZDB-PUB-120807-42
- fut8a: (decreased size) AB + MO1-fut8a ZDB-PUB-101115-20; (lacks parts or has fewer parts of type retinal ganglion cell) AB + MO1-fut8a ZDB-PUB-101115-20; (lacks parts or has fewer parts of type Muller cell) AB + MO1-fut8a ZDB-PUB-101115-20; 1 more
- flrt2: (apoptotic process increased process quality) flrt2<ihb415/ihb415> (AB) ZDB-PUB-230601-46
- uba2: (decreased thickness) uba2<nni101/nni101> (AB/TL) ZDB-PUB-210528-4
- rx1: (apoptotic) WT + MO2-rx1 + MO3-rx1 ZDB-PUB-090217-31; (decreased size) WT + MO2-rx1 + MO3-rx1 ZDB-PUB-090217-31; (lacks all parts of type Muller cell) WT + MO2-rx1 + MO3-rx1 ZDB-PUB-090217-31
- elovl4b: (absent) elovl4b<z210/z210> (AB) ZDB-PUB-240212-4; (decreased amount) elovl4b<z210/+> (AB) ZDB-PUB-240212-4
- dzip1l: (decreased size) WT + MO1-dzip1l ZDB-PUB-170523-4
- il7r (interleukin 7 receptor): (cell decreased size) il7r<nku2/nku2> ZDB-PUB-180223-24
- rdh12: (decreased amount) rdh12<zf3693/zf3693> ZDB-PUB-210828-37
- tuba1a (tubulin, alpha 1a): (morphology) WT + MO2-tuba1a ZDB-PUB-100211-4; (morphology) WT + MO1-tuba1a ZDB-PUB-100211-4
- tgif1: (increased amount) tgif1<fh258/fh258> ZDB-PUB-190108-10
- flcn: (regulation of cell cycle decreased process quality) ncv3Tg; ncv4Tg + MO3-flcn ZDB-PUB-160709-3
- nbf: (quality) nbf<dl02> ZDB-PUB-060503-2
- ddx46: (decreased size) ddx46<ha4/ha4> (AB) ZDB-PUB-120327-7; (apoptotic) ddx46<ha4/ha4> (AB) ZDB-PUB-120327-7; (decreased size) ddx46<ha4/+>; ddx46<hi2137Tg/+> ZDB-PUB-120327-7
- tpp1: (lysosome increased size) tpp1<sa11/sa11> ZDB-PUB-130423-4; (absent) TL + MO2-tpp1 ZDB-PUB-130423-4; (absent) tpp1<sa11/sa11> ZDB-PUB-130423-4
- dmbx1b: (decreased thickness) AB + MO1-dmbx1b ZDB-PUB-101004-35
- dre-mir-183: (decreased amount) dre-mir-183<lri70/lri70> ZDB-PUB-190719-9
- strn3: (apoptotic process increased occurrence) strn3<pc45/pc45> (TU) ZDB-PUB-220624-17
- pde6c (phosphodiesterase 6C, cGMP-specific, cone, alpha prime): (photoreceptor cell degenerate) pde6c<rw76a/rw76a> ZDB-PUB-081001-18; (photoreceptor cell decreased amount) pde6c<rw76a/rw76a> ZDB-PUB-170406-7; (has fewer parts of type retinal cone cell) pde6c<w59/w59> ZDB-PUB-080228-3
- pgu: (apoptotic) pgu<m286/m286> (AB) ZDB-PUB-970210-22
- panx1b: (decreased distribution) panx1b<yku2/yku2> (TL) ZDB-PUB-211116-14; (decreased amount) panx1b<yku2/yku2> (TL) ZDB-PUB-211116-14
- pals1a: (immature) pals1a<m520/m520> ZDB-PUB-081217-5; (disorganized) pals1a<m520/m520> ZDB-PUB-081217-5; (disorganized) pals1a<m520/m520> ZDB-PUB-081218-19; 4 more
- pax2a: (disorganized) mi2001Tg + CRISPR5-pax2a + CRISPR6-pax2a ZDB-PUB-190330-8; (vascular associated smooth muscle cell decreased amount) pax2a<tu29a/tu29a>; is5Tg ZDB-PUB-200625-2
- supt5h: (lacks parts or has fewer parts of type dopaminergic neuron) supt5h<m806/m806> ZDB-PUB-990416-2
- pch: (degenerate) pch<ts292e/ts292e> ZDB-PUB-970210-32
- rpl38: (decreased size) AB + MO1-rpl38 ZDB-PUB-061229-22
- rab11fip4a: (apoptotic) WT + MO1-rab11fip4a ZDB-PUB-060210-4; (cell decreased amount) WT + MO1-rab11fip4a ZDB-PUB-060210-4
- rpl35a: (decreased size) AB + MO1-rpl35a ZDB-PUB-061229-22
- nr2e3: (rod photoreceptor outer segment absent) nr2e3<zf3130/zf3130> ZDB-PUB-190127-20
- slc16a2: (decreased amount) slc16a2<biu4/biu4> ZDB-PUB-220311-20; (decreased distribution) slc16a2<biu4/biu4> ZDB-PUB-220311-20
- popdc1: (neuron mislocalised) WT + MO1-popdc1 ZDB-PUB-140513-130
- lbhl: (has fewer parts of type retinal rod cell) AB + MO1-lbhl ZDB-PUB-150523-5; (has fewer parts of type retinal cone cell) AB + MO1-lbhl ZDB-PUB-150523-5; (decreased amount) AB + MO1-lbhl ZDB-PUB-150523-5; 3 more
- pum3 (pumilio RNA-binding family member 3): (immature) WT + MO1-pum3 ZDB-PUB-090330-9
- ncapg: (cell decreased amount) ncapg<s105/s105> (TL) ZDB-PUB-090716-9; (nucleus morphology) ncapg<s105/s105> (TL) ZDB-PUB-090716-9; (nucleus variability of size) ncapg<s105/s105> (TL) ZDB-PUB-090716-9
- inpp5e: (disorganized) AB/TU + MO1-inpp5e + MO4-tp53 ZDB-PUB-121010-30
- plk4 (polo-like kinase 4 (Drosophila)): (photoreceptor cell decreased amount) AB/TU + MO2-plk4 + MO3-plk4 ZDB-PUB-170214-276
- cerkl: (cell apoptotic) WT + MO3-cerkl ZDB-PUB-140513-139; (regulation of apoptotic cell clearance process quality) cerkl<hzu3/hzu3> ZDB-PUB-170412-3; (apoptotic) WT + MO1-cerkl ZDB-PUB-130610-81
- cdh11: (apoptotic process increased occurrence) WT + MO1-cdh11 ZDB-PUB-120117-23; (morphology) WT + MO2-cdh11 ZDB-PUB-120117-23; (disorganized) WT + MO2-cdh11 ZDB-PUB-120117-23; 6 more
- unm_m283: (degenerate) unm_m283<m283/m283> (AB) ZDB-PUB-970210-22
- ift57: (photoreceptor outer segment decreased length) WT + MO4-ift57 ZDB-PUB-080527-11; (photoreceptor outer segment decreased length) ift57<hi3417Tg/hi3417Tg> ZDB-PUB-080527-11
- znf644b: (multi fate stem cell spatial pattern) AB + MO1-znf644b ZDB-PUB-160823-4; (cell population proliferation increased occurrence) AB + MO1-znf644b ZDB-PUB-160823-4; (multi fate stem cell increased amount) AB + MO1-znf644b ZDB-PUB-160823-4; 4 more
- pcare1: (decreased distribution) WT + MO1-pcare1 ZDB-PUB-160401-9
- zem: (degenerate) zem<m709/m709> (AB) ZDB-PUB-970210-22
- ube3d: (decreased thickness) TU + MO2-ube3d ZDB-PUB-200403-152; (decreased thickness) TU + MO1-ube3d ZDB-PUB-200403-152
- lnc.cnib1: (dopaminergic neuron decreased amount) lnc.cnib1<zf3099/+> ZDB-PUB-190528-12
- atxn3: (microtubule disorganized) WT + MO2-atxn3 ZDB-PUB-201120-94; (deformed) WT + MO2-atxn3 ZDB-PUB-201120-94
- nbd: (quality) nbd<da54> ZDB-PUB-060503-2
- impdh1a: (absent) impdh1a<sa23234/sa23234> (AB) ZDB-PUB-211129-6; (guanosine 5'-monophosphate decreased amount) impdh1a<sa23234/sa23234> (AB) ZDB-PUB-211129-6; (decreased size) AB + MO1-impdh1a ZDB-PUB-150226-2; 1 more
- plxnb3: (axon ipsilateral to optic tectum) AB + MO2-plxnb3 ZDB-PUB-240417-13; (axon ipsilateral to optic tectum) AB + MO1-plxnb3 ZDB-PUB-240417-13; (axon neuron projection quality) AB + MO2-plxnb3 ZDB-PUB-240417-13; 1 more
- dync1h1: (malformed) dync1h1<mw20/mw20> ZDB-PUB-100427-11
- smarcc1a: (decreased size) WT + MO4-smarcc1a + MO5-smarcc1a ZDB-PUB-230422-49; (decreased size) smarcc1a<sk29/sk29> ZDB-PUB-230422-49
- hif1ab: (increased amount) js12Tg + MO3-hif1ab ZDB-PUB-151219-3
- mcm2: (quality) mcm2<hi1244Tg> ZDB-PUB-060503-2; (quality) mcm2<hi3205Tg> ZDB-PUB-060503-2
- kes: (quality) kes<s546> ZDB-PUB-060503-2
- cenpw: (degeneration) WT + MO1-cenpw ZDB-PUB-110816-18
- smoc1 (SPARC related modular calcium binding 1): (immature) WT + MO1-smoc1 ZDB-PUB-110110-6; (ventral region morphology) WT + MO1-smoc1 ZDB-PUB-110110-6
- cct4: (deformed) cct4<pc34/pc34> (TU) ZDB-PUB-230321-37
- ehmt2: (increased amount) AB + MO1-ehmt2 ZDB-PUB-160823-4; (nucleus decreased amount) AB + MO1-ehmt2 ZDB-PUB-160823-4; (apoptotic process increased occurrence) AB + MO1-ehmt2 ZDB-PUB-160823-4; 1 more
- ocrl: (deformed) AB/TU + MO4-ocrl ZDB-PUB-120503-10; (deformed) AB/TU + MO2-ocrl ZDB-PUB-120503-10
- tdgf1: (stratification) tdgf1<m134/m134> (AB) ZDB-PUB-970210-22; (aplastic) tdgf1<tz257/tz257> ZDB-PUB-080218-4
- rnf2: (perforate) WT + MO1-rnf2 ZDB-PUB-130610-75; (intrinsic apoptotic signaling pathway by p53 class mediator increased occurrence) WT + MO1-rnf2 ZDB-PUB-130610-75; (cell apoptotic) WT + MO1-rnf2 ZDB-PUB-130610-75
- rys: (quality) rys<s108> ZDB-PUB-060503-2
- nolc1: (apoptotic) WT + MO1-nolc1 + MO2-nolc1 ZDB-PUB-120202-16
- id2a: (increased amount) WT + MO1-id2a ZDB-PUB-120928-17; (cell population proliferation process quality) WT + MO1-id2a ZDB-PUB-120928-17; (increased distribution) WT + MO1-id2a ZDB-PUB-120928-17; 1 more
- epb41l5: (disorganized) epb41l5<rw310/rw310> ZDB-PUB-100408-18; (disorganized) epb41l5<rw170/rw170> ZDB-PUB-100408-18
- elf3: (decreased distribution) AB + MO1-elf3 ZDB-PUB-221118-3; (decreased distribution) AB + MO2-elf3 ZDB-PUB-221118-3
- ccnd1: (cell decreased amount) WT + MO1-ccnd1 ZDB-PUB-051116-2
- cct2: (decreased distribution) cct2<zf3018/zf3018> ZDB-PUB-180223-27; (apoptotic process increased occurrence) cct2<zf3018/zf3018> ZDB-PUB-180223-27
- dkc1: (spatial pattern) dkc1<elu1/elu1> (TU) ZDB-PUB-200620-13; (increased distribution) dkc1<elu1/elu1> (TU) ZDB-PUB-200620-13
- cox17: (decreased amount) cox17<hza3/hza3> ZDB-PUB-200403-64
- lamb1a: (quality) lamb1a<hi1113bTg> ZDB-PUB-060503-2; (quality) lamb1a<hi1297Tg> ZDB-PUB-060503-2; (decreased size) lamb1a<m189/m189> (AB) ZDB-PUB-020716-26; 1 more
- pdx1: (artery constricted) pdx1<sa280/sa280>; y1Tg/+ ZDB-PUB-200229-10; (sprouting angiogenesis increased occurrence) pdx1<sa280/sa280>; y1Tg/+ ZDB-PUB-200229-10; (capillary increased branchiness) pdx1<sa280/sa280>; y1Tg/+ ZDB-PUB-200229-10; 9 more
- foxd1 (forkhead box D1): (posterior region decreased amount) foxd1<cbm22/cbm22> ZDB-PUB-221216-25; (posterior region mislocalised) foxd1<cbm22/cbm22> ZDB-PUB-221216-25; (regionalization decreased process quality) foxd1<cbm22/cbm22> ZDB-PUB-221216-25; 3 more
- znf644a: (multi fate stem cell spatial pattern) AB + MO1-znf644a ZDB-PUB-160823-4; (multi fate stem cell increased amount) AB + MO1-znf644a ZDB-PUB-160823-4; (cell population proliferation increased occurrence) AB + MO1-znf644a ZDB-PUB-160823-4; 4 more
- mif: (shape) WT + MO3-mif ZDB-PUB-071219-3; (apoptotic) WT + MO3-mif ZDB-PUB-071219-3
- vsx2: (increased amount) AB + MO3-vsx2 ZDB-PUB-150415-1; (cell proliferation involved in compound eye morphogenesis decreased occurrence) AB + MO3-vsx2 ZDB-PUB-150415-1
- ift54: (central region has fewer parts of type eye photoreceptor cell) traf3ip1<tp49d/tp49d> ZDB-PUB-031001-9; (photoreceptor outer segment absent) traf3ip1<tp49d/tp49d> ZDB-PUB-031001-9; (central region apoptotic) traf3ip1<tp49d/tp49d> ZDB-PUB-031001-9; 7 more
- fbn1: (increased thickness) fbn1<re12/re12> ZDB-PUB-220315-30
- trim33: (macrophage decreased amount) trim33<t30813/t30813> (TU) ZDB-PUB-170721-7; (macrophage decreased amount) trim33<tb222b/tb222b> (TU) ZDB-PUB-170721-7; (macrophage mislocalised) trim33<t30813/t30813>; zdf11Tg ZDB-PUB-170721-7; 1 more
- il34: (macrophage decreased amount) il34<hkz11/hkz11> ZDB-PUB-180913-20
- dry: (nucleus increased size) dry<a64/a64>; kca6Tg ZDB-PUB-070409-22; (structure) dry<a64/a64> ZDB-PUB-070409-22; (cell decreased amount) dry<a64/a64> ZDB-PUB-070409-22
- cfdp1: (regulation of mitotic cell cycle phase transition decreased process quality) cfdp1<nub36/nub36>; nk73aGt; nkUAS:Gtuba2Tg ZDB-PUB-210515-13
- ivy: (degenerate) ivy<tm271a/tm271a> ZDB-PUB-970210-32; (degenerate) ivy<tp30/tp30> ZDB-PUB-970210-32
- nup107: (nuclear pore aggregated) nup107<tsu068Gt/tsu068Gt> (AB) ZDB-PUB-120927-15; (nuclear pore malformed) nup107<tsu068Gt/tsu068Gt> ZDB-PUB-140513-356; (poly(A)+ mRNA export from nucleus decreased process quality) nup107<tsu068Gt/tsu068Gt> ZDB-PUB-140513-356; 1 more
- dharma (dharma): (apoptotic) dharma<m168/m168> (AB) ZDB-PUB-970210-22; (stratification) dharma<m168/m168> (AB) ZDB-PUB-970210-22
- rps19: (decreased size) AB + MO1-rps19 ZDB-PUB-061229-22
- neurod1: (Notch signaling pathway increased occurrence) AB + MO1-neurod1 ZDB-PUB-151119-1; (central region increased amount) AB + MO1-neurod1 ZDB-PUB-151119-1; (cell population proliferation increased occurrence) AB + CRISPR1-neurod1 ZDB-PUB-151119-1; 2 more
- gba1: (microglial cell increased amount) gba1<sh391/sh391> ZDB-PUB-230324-41
- exosc2: (decreased amount) exosc2<oi1/oi1> ZDB-PUB-201219-1; (decreased distribution) exosc2<oi1/oi1> ZDB-PUB-201219-1
- smad1: (dorsal region cellular quality) pt510Tg + MO1-smad1 ZDB-PUB-110316-14
- tew: (degenerate) tew<m303/m303> (AB) ZDB-PUB-970210-22
- cc2d2a: (has fewer parts of type eye photoreceptor cell) cc2d2a<w38/w38> ZDB-PUB-110811-12
- zic1: (physical object quality) WT + MO4-zic1 ZDB-PUB-090622-3; (malformed) WT + MO4-zic1 ZDB-PUB-090622-3
- pyr: (degenerate) pyr<m124/m124> (AB) ZDB-PUB-970210-22
- gucy2f: (dystrophic) WT + MO1-gucy2f ZDB-PUB-120305-2; (dystrophic) WT + MO2-gucy2f ZDB-PUB-120305-2
- tmem67: (inflammatory response increased occurrence) tmem67<uab14/uab14> (AB) ZDB-PUB-221220-6
- ift172: (morphology) cu3Tg/+ + MO2-ift172 (TL) ZDB-PUB-131119-25; (lacks all parts of type retinal cone cell cone photoreceptor outer segment) ift172<uab11/uab11> (AB) ZDB-PUB-221220-6; (central region has fewer parts of type retinal rod cell) ift172<uab11/uab11> (AB) ZDB-PUB-221220-6; 1 more
- agrn: (decreased amount) AB + MO2-agrn ZDB-PUB-110214-29
- prkci: (neuroepithelial cell positional polarity) kca66Tg; kca6Tg + MO1-prkci (AB) ZDB-PUB-070210-6; (unstratified) prkci<m129/m129> (AB) ZDB-PUB-970210-22; (degenerate) prkci<m781/m781> (AB) ZDB-PUB-970210-22; 4 more
- irx2a: (lacks parts or has fewer parts of type retinal outer plexiform layer) WT + MO2-irx2a ZDB-PUB-101108-27; (lacks parts or has fewer parts of type retinal inner plexiform layer) WT + MO2-irx2a ZDB-PUB-101108-27
- slc4a4a (solute carrier family 4 member 4a): (distended) WT + MO1-slc4a4a ZDB-PUB-090727-12
- sf1: (quality) sf1<hi3282Tg> ZDB-PUB-060503-2
- abcc4: (photoreceptor connecting cilium absent) abcc4<zf560/zf560> ZDB-PUB-190128-2
- rps8a: (decreased size) AB + MO1-rps8a ZDB-PUB-061229-22
- cdc42: (apoptotic) WT + MO1-cdc42 ZDB-PUB-150530-2; (apoptotic process increased occurrence) WT + MO1-cdc42 ZDB-PUB-150530-2; (cell decreased amount) WT + MO1-cdc42 ZDB-PUB-150530-2; 1 more
- adamts16 (ADAM metallopeptidase with thrombospondin type 1 motif, 16): (increased amount) AB + MO1-adamts16 ZDB-PUB-180407-9; (perforate) AB + MO1-adamts16 ZDB-PUB-180407-9; (perforate) AB + MO2-adamts16 ZDB-PUB-180407-9
- nbg: (quality) nbg<dl03> ZDB-PUB-060503-2
- bcor: (cell apoptotic) WT + MO1-bcor ZDB-PUB-130610-75; (intrinsic apoptotic signaling pathway by p53 class mediator increased occurrence) WT + MO1-bcor ZDB-PUB-130610-75; (ventral region mislocalized adaxially) WT + MO1-bcor ZDB-PUB-130610-75; 1 more
- unm_t32237: (spotted) unm_t32237<t32237/t32237> ZDB-PUB-101122-13
- lmo4la: (increased size) WT + MO2-lmo4a + MO3-lmo4a ZDB-PUB-070820-2
- sll: (degenerate) sll<tu43/tu43> ZDB-PUB-970210-32
- thrb (thyroid hormone receptor beta): (disorganized) AB + MO4-thrb ZDB-PUB-160124-1; (increased amount) thrb<stl627/stl627> ZDB-PUB-200617-12; (decreased amount) thrb<stl627/stl627> ZDB-PUB-200617-12; 1 more
- mcu: (mitochondrion absent) mcu<w249a/w249a> ZDB-PUB-201002-211
- eftud2: (cell death increased occurrence) eftud2<mw704/mw704> ZDB-PUB-150630-11; (apoptotic process increased occurrence) eftud2<mw704/mw704> ZDB-PUB-150630-11; (ventral region decreased thickness) eftud2<mw704/mw704> ZDB-PUB-150630-11
- ruvbl2: (morphology) ruvbl2<hi2394Tg/hi2394Tg> ZDB-PUB-130726-12
- unm_au2: (physical object quality) unm_au2<au2/au2> ZDB-PUB-121130-16
- exoc5: (apoptotic) WT + MO1-exoc5 ZDB-PUB-150530-2; (apoptotic process increased occurrence) WT + MO1-exoc5 ZDB-PUB-150530-2; (cilium absent) exoc5<sa23168/sa23168> ZDB-PUB-170722-5; 2 more
- igf2bp1: (apoptotic process increased occurrence) zc7Tg + MO2-igf2bp1 + MO4-tp53 ZDB-PUB-150903-1; (apoptotic process increased occurrence) zc7Tg + MO2-igf2bp1 ZDB-PUB-150903-1
- p4htmb: (disorganized) WT + MO1-p4htmb ZDB-PUB-101027-9
- dnmt1 (DNA methyltransferase 1): (disorganized) WT + MO4-dnmt1 ZDB-PUB-061222-14
- marcksb: (immature) WT + MO3-marcksb ZDB-PUB-160825-7; (morphology) WT + MO3-marcksb ZDB-PUB-160825-7; (folded) WT + MO3-marcksb ZDB-PUB-160825-7; 1 more
- rpgrb: (apoptotic) AB + MO2-rpgrb ZDB-PUB-091215-31
- anln: (apicolateral plasma membrane mislocalised) WT + MO1-anln ZDB-PUB-200719-6; (apicolateral plasma membrane mislocalised) WT + MO2-anln ZDB-PUB-200719-6
- ift38: (central region lacks parts or has fewer parts of type photoreceptor cell) cluap1<au5/au5> ZDB-PUB-140628-4; (photoreceptor outer segment layer absent) cluap1<hi3959aTg/hi3959aTg> (AB/TU) ZDB-PUB-111129-9; (central region lacks parts or has fewer parts of type retinal rod cell) cluap1<au5/au5> ZDB-PUB-140628-4; 3 more
- fzd8a: (decreased thickness) fzd8a<sdu7/sdu7> ZDB-PUB-180609-9; (degree of pigmentation) fzd8a<sdu7/sdu7> ZDB-PUB-180609-9; (mislocalised) fzd8a<sdu7/sdu7> ZDB-PUB-180609-9; 5 more
- top2a: (site of double-strand break increased amount) top2a<tju145/tju145> (TU) ZDB-PUB-210410-2; (mitotic S phase decreased occurrence) top2a<tju145/tju145> (TU) ZDB-PUB-210410-2; (cell division decreased occurrence) top2a<tju145/tju145> (TU) ZDB-PUB-210410-2; 1 more
- dmbx1a: (decreased thickness) AB + MO1-dmbx1a ZDB-PUB-101004-35
- ep300a (EP300 lysine acetyltransferase a): (absent) TU + MO4-ep300a ZDB-PUB-180208-2
- tbx2b: (has extra parts of type retinal rod cell) tbx2b<p25bbtl/p25bbtl>; kj9Tg ZDB-PUB-140513-248; (has fewer parts of type UV sensitive photoreceptor cell) tbx2b<p25bbtl/p25bbtl>; kj9Tg ZDB-PUB-140513-248; (has extra parts of type retinal rod cell) tbx2b<c144/c144>; kj2Tg ZDB-PUB-140321-53; 5 more
- dag1: (malformed) dag1<cl500/cl500> (AB) ZDB-PUB-110214-7
- mmp14a: (proliferative region increased size) WT + MO4-mmp14a + MO5-tp53 ZDB-PUB-130125-14; (morphology) WT + MO4-mmp14a + MO5-tp53 ZDB-PUB-130125-14; (has fewer parts of type amacrine cell) WT + MO4-mmp14a + MO5-tp53 ZDB-PUB-130125-14; 1 more
- eed: (decreased distribution) eed<ul4/ul4> (TU) ZDB-PUB-211129-62; (mislocalised) eed<ul4/ul4> (TU) ZDB-PUB-211129-62
- ptch2: (protruding) ptch2<tc294z/tc294z> ZDB-PUB-080519-2; (protruding) AB + MO1-ptch2 ZDB-PUB-080519-2; (displaced) ptch2<au1/au1> ZDB-PUB-121130-16
- aldh1a3 (aldehyde dehydrogenase 1 family, member A3): (decreased amount) AB + MO1-aldh1a3 ZDB-PUB-151019-17
- cdk5r2a: (morphology) AB + MO1-cdk5r2a ZDB-PUB-080902-21
- eif2b3: (decreased amount) eif2b3<ck156a/ck156a> ZDB-PUB-210202-2
- psmd2: (cilium decreased amount) psmd2<tju3/tju3> (TU) ZDB-PUB-190110-6; (cell apoptotic) psmd2<tju3/tju3> (TU) ZDB-PUB-190110-6; (apoptotic process increased occurrence) psmd2<tju3/tju3> (TU) ZDB-PUB-190110-6; 2 more
- aspm: (mitotic cell cycle increased occurrence) WT + MO2-aspm ZDB-PUB-131121-7; (decreased size) WT + MO2-aspm ZDB-PUB-131121-7; (has fewer parts of type retina cell) WT + MO2-aspm ZDB-PUB-131121-7
- oui: (quality) oui<s312> ZDB-PUB-060503-2
- bgm: (quality) bgm<t21127> (TU) ZDB-PUB-060503-2
- mfrp: (decreased size) mfrp<mw78/mw78> ZDB-PUB-161222-1
- b9d2: (inflammatory response increased occurrence) b9d2<uab17/uab17> (AB) ZDB-PUB-221220-6
- fgf19: (decreased size) WT + MO1-fgf19 ZDB-PUB-071227-2; (apoptotic) WT + MO1-fgf19 ZDB-PUB-071227-2; (distended) WT + MO1-fgf19 ZDB-PUB-071227-2; 2 more
- prim1: (morphology) prim1<rw255/rw255> (RW) ZDB-PUB-080306-9; (apoptotic process increased occurrence) prim1<rw255/rw255> (RW) ZDB-PUB-080306-9; (apoptotic) prim1<rw255/rw255> (RW) ZDB-PUB-080306-9; 2 more
- grm6b: (decreased functionality) WIK + MO1-grm6b ZDB-PUB-120424-31
- adamts10: (decreased amount) rw0110bTg + MO1-adamts10 ZDB-PUB-220924-32; (decreased amount) ia16Tg + MO1-adamts10 ZDB-PUB-220924-32
- fbl: (neurogenesis arrested) fbl<hi2581Tg/hi2581Tg> ZDB-PUB-180227-2
- rps15: (decreased size) AB + MO1-rps15 ZDB-PUB-061229-22
- vps18: (pigment granule sparse) vps18<hi2499aTg> ZDB-PUB-050711-9
- banp: (spatial pattern) banp<rw337/rw337> ZDB-PUB-220810-2; (increased amount) banp<rw337/rw337> ZDB-PUB-220810-2; (apoptotic process increased frequency) banp<rw337/rw337> ZDB-PUB-220810-2; 5 more
- prss56: (increased thickness) prss56<re11/re11> ZDB-PUB-220315-30
- smarca5: (quality) smarca5<hi550Tg> ZDB-PUB-060503-2
- unm_m210: (degenerate) unm_m210<m210/m210> (AB) ZDB-PUB-970210-22
- atp5if1a: (microglial cell increased amount) atp5if1a<tq209/tq209> ZDB-PUB-180606-3; (decreased amount) atp5if1a<tq209/tq209> ZDB-PUB-180606-3; (apoptotic process increased occurrence) atp5if1a<tq209/tq209> ZDB-PUB-180606-3
- supt6h: (ventral region aplastic) supt6h<m313/m313> (AB) ZDB-PUB-970210-22
- olfm1a: (decreased size) WT + MO1-olfm1a ZDB-PUB-080801-19
- sf3b4: (mitotic cell cycle increased process quality) sf3b4<hi1159Tg/hi1159Tg> ZDB-PUB-230602-36; (apoptotic process increased process quality) sf3b4<hi1159Tg/hi1159Tg> ZDB-PUB-230602-36; (cell population proliferation increased process quality) sf3b4<hi1159Tg/hi1159Tg> ZDB-PUB-230602-36
- aldh7a1: (cell population proliferation disrupted) AB/TL + MO2-aldh7a1 ZDB-PUB-140710-9
- mcrs1: (apoptotic) mcrs1<ck018/ck018> ZDB-PUB-160608-9
- atp6v0b: (degenerate) AB + MO1-atp6v0b ZDB-PUB-080519-2
- atoh8: (morphology) AB + MO1-atoh8 + MO5-tp53 ZDB-PUB-100614-28; (apoptotic) AB + MO1-atoh8 + MO5-tp53 ZDB-PUB-100614-28; (disorganized) AB + MO1-atoh8 + MO5-tp53 ZDB-PUB-100614-28; 1 more
- stil: (mitotic cell cycle increased occurrence) stil<cz65/cz65>; rw0410hTg ZDB-PUB-131121-7; (decreased size) stil<cz65/cz65> ZDB-PUB-131121-7; (disorganized) stil<cz65/cz65> ZDB-PUB-131121-7; 26 more
- slc45a2: (decreased pigmentation) slc45a2<b4/b4> ZDB-PUB-170411-6; (decreased pigmentation) slc45a2<unspecified> ZDB-PUB-101122-13
- rps3 (ribosomal protein S3): (decreased size) AB + MO1-rps3 ZDB-PUB-061229-22
- chd5: (dopaminergic neuron decreased amount) WT + MO3-chd5 ZDB-PUB-150621-4; (dopaminergic neuron decreased amount) WT + MO2-chd5 ZDB-PUB-150621-4
- kif3a: (central region degenerate) kif3a<sa1617/sa1617> ZDB-PUB-160730-7; (central region lacks parts or has fewer parts of type retinal rod cell) kif3a<sa1617/sa1617> ZDB-PUB-160730-7; (central region has fewer parts of type retinal cone cell) kif3a<sa1617/sa1617> ZDB-PUB-160730-7; 2 more
- cdh4: (lacks parts or has fewer parts of type photoreceptor cell) WT + MO2-cdh4 ZDB-PUB-050603-2; (lacks parts or has fewer parts of type amacrine cell) WT + MO2-cdh4 ZDB-PUB-050603-2; (apoptotic) WT + MO1-cdh4 ZDB-PUB-050603-2; 6 more
- fezf2: (lacks parts or has fewer parts of type dopaminergic neuron) fezf2<m808/m808> ZDB-PUB-990416-2
- hspa8: (morphology) hspa8<hi138Tg/hi138Tg> ZDB-PUB-221229-3
- marcksl1b: (morphology) WT + MO2-marcksl1b ZDB-PUB-160825-7; (immature) WT + MO2-marcksl1b ZDB-PUB-160825-7; (morphology) cu1Tg + MO2-marcksl1b ZDB-PUB-160825-7
- mib1: (disorganized) mib1<ta52b/ta52b> ZDB-PUB-100408-18; (increased amount) mib1<ta52b/ta52b> ZDB-PUB-180622-11; (decreased amount) mib1<ta52b/ta52b> ZDB-PUB-180622-11
- dnmt3bb.2: (photopic photoreceptor cell absent) WT + MO1-dnmt3bb.2 ZDB-PUB-091215-18; (disorganized) WT + MO1-dnmt3bb.2 ZDB-PUB-091215-18
- nrl: (decreased amount) nrl<ua5009/ua5009> ZDB-PUB-201212-17; (increased amount) nrl<ua5009/ua5009> ZDB-PUB-201212-17; (synaptic ribbon increased amount) nrl<ua5009/ua5009> ZDB-PUB-201212-17; 2 more
- surf1: (whorled) surf1<cri1/cri1> ZDB-PUB-230217-33
- pitx2 (paired-like homeodomain 2): (shape) WT + MO4-pitx2 ZDB-PUB-120207-8
- ddb1: (decreased size) WT + MO2-ddb1 ZDB-PUB-150801-8; (decreased size) WT + MO1-ddb1 + MO4-tp53 ZDB-PUB-150801-8; (dopaminergic neuron decreased amount) WT + MO2-ddb1 + MO4-tp53 ZDB-PUB-150801-8; 7 more
- poc1b (POC1 centriolar protein B): (cell death increased occurrence) AB/TU + MO1-poc1b ZDB-PUB-140722-9; (photoreceptor connecting cilium decreased amount) AB/TU + MO2-poc1b ZDB-PUB-140722-9; (neuron disorganized) AB + MO3-poc1b ZDB-PUB-150719-2; 4 more
- fzd4: (vasculature development increased occurrence) fzd4<zf3345/zf3345>; y1Tg (AB) ZDB-PUB-191001-8; (vasculature area density) fzd4<zf3345/zf3345>; y1Tg (AB) ZDB-PUB-191001-8; (vasculature decreased amount) fzd4<zf3345/zf3345>; y1Tg (AB) ZDB-PUB-191001-8; 4 more
- rpgrip1l: (inflammatory response increased occurrence) rpgrip1l<uab15/uab15> (AB) ZDB-PUB-221220-6
- ncaph: (decreased size) WT + MO1-ncaph ZDB-PUB-090716-9; (nucleus increased size) WT + MO1-ncaph ZDB-PUB-090716-9; (nucleus variability of shape) WT + MO1-ncaph ZDB-PUB-090716-9
